Organism: Caenorhabditis elegans
Source: WormEnrichr library Anatomic Associations WormBase 2018
Set type: genes associated with an anatomical structure

Genes (35):
- egl-21 (Carboxypeptidase E)
- nck-1 (NCK (Non-Catalytic region of tyrosine Kinase) adaptor protein family)
- unc-9 (Innexin;Innexin unc-9)
- cam-1 (Tyrosine-protein kinase receptor cam-1)
- flp-12 (FMRF-Like Peptide)
- lin-41 (Protein lin-41)
- unc-47 (Vesicular GABA transporter)
- acr-2 (Acetylcholine receptor subunit beta-type acr-2)
- egl-6 (G-protein coupled receptors family 1 profile domain-containing protein)
- mpz-1 (PDZ domain-containing protein)
- mec-1 (BPTI/Kunitz inhibitor domain-containing protein;CRE-MEC-1 protein;Papilin)
- lin-14 (Protein lin-14)
- scc-1 (Sister chromatid cohesion protein 1)
- tyra-3 (G-protein coupled receptors family 1 profile domain-containing protein)
- dyc-1 (Dystrophin-like protein 1)
- unc-2 (Voltage-dependent calcium channel type A subunit alpha-1)
- unc-36 (Voltage-dependent calcium channel unc-36)
- lad-2 (Ig-like domain-containing protein;Neuroglian)
- pig-1 (Maternal embryonic leucine zipper kinase)
- madd-2 (E3 ubiquitin-protein ligase TRIM9)
- lgc-55 (Ligand-Gated ion Channel)
- fmi-1 (Cadherin EGF LAG seven-pass G-type receptor fmi-1)
- let-7 (ncRNA)
- unc-32 (V-type proton ATPase 116 kDa subunit a 1)
- pkc-1 (Protein kinase C;Protein kinase C-like 1B)
- spp-3 (Saposin B-type domain-containing protein)
- npr-1 (Neuropeptide receptor npr-1)
- unc-17 (Vesicular acetylcholine transporter unc-17)
- cho-1 (High-affinity choline transporter 1)
- unc-7 (Innexin;Innexin unc-7)
- lin-4 (ncRNA)
- ani-1 (Anillin-like protein 1)
- inx-7 (Innexin;Innexin-7)
- unc-69 (Short coiled-coil protein;Short coiled-coil protein homolog)
- ser-2 (G-protein coupled receptors family 1 profile domain-containing protein;Tyramine receptor Ser-2)

Gene set: SDQR(WBbt:0004991)
